Organism: Arabidopsis thaliana
Source: Gene Ontology annotations
Aspect: biological process
Evidence codes: IEA electronic annotation; IMP mutant phenotype

Genes annotated directly (3):
- TRY (Homeodomain-like superfamily protein): acts upstream of or within, IMP PMID:21951724 | involved in, IEA
- TCL2 (Homeodomain-like superfamily protein): involved in, IEA
- ETC2 (Homeodomain-like superfamily protein): involved in, IEA

Further genes annotated to more specific terms (4):
- AT3G56390 (WRKY transcription factor-like protein)
- ETC1 (Homeodomain-like superfamily protein)
- GAI (GRAS family transcription factor family protein)
- RGA1 (GRAS family transcription factor family protein)

GO term: regulation of trichome patterning
Any process that modulates the frequency, rate or extent of trichome patterning.
Identifier: GO:1900032
Synonyms: regulation of trichome pattern biosynthesis; regulation of trichome pattern formation; regulation of trichome spacing
Parent terms: is a regulation of cell communication; is a regulation of signaling; is a regulation of cell differentiation; is a regulation of multicellular organismal process
Regulates: regulates trichome patterning
Child terms with annotated genes: negative regulation of trichome patterning (6)
